# NCALD

Organism: Homo sapiens
Source: miEAA, miRTarBase mature

microRNAs (7):
hsa-miR-4635, hsa-miR-32-3p, hsa-miR-569, hsa-miR-4775, hsa-miR-6780a-3p, hsa-miR-2053, hsa-miR-203a-3p
